Gene list: negative regulation of glycogen biosynthetic process (GO:0045719)
Species: Drosophila melanogaster
Database: FlyEnrichr library GO Biological Process GeneRIF Predicted zscore
Set type: genes predicted for the term from their co-expression with genes already linked to it

Genes (61):
Ace, Actbeta, AGO1, Amph, anchor, bchs, Bsg, bun, C3G, Cadps, CASK, Cds, CHES-1-like, chico, Cip4, cpo, Dif, dlg1, Eip93F, ewg, futsch, Galphaq, Gfrl, gzl, HDAC4,
Hs3st-A, Itpr, Lgr1, ltl, Mbs, Mob2, Nep3, Nf1, norpA, nSyb, Oamb, pan, par-1, Pdp1, per, pigs, Pka-C1, Pkn, Plc21C, ps, Rbfox1, rdgB, rg, rut, Sema1a,
sgg, Shal, shot, sky, Syn, unc-104, unc-13, vri, wdb, Wdr62, wkd
